Organism: Homo sapiens
Source: ChEA3 tissue library, cervix
Content: genes co-expressed with the factor in samples of this tissue

Co-expressed genes (300):
ATP13A4, TRH, LSP1, SLC6A1, SPRR1A, PLA2G4F, IGHV3-66, SERPINA3, CTSG, MUC6, GJB1, LY6D, WFDC2, BASP1P1, KRT6C, RHCG, TPSD1, SERPINB12, NEURL1B, SALL3, MUC5AC, LTF, SFRP2, KRT13, SCNN1B,
PIGR, IGHG4, VWF, A2ML1, BPIFB1, HEYL, PLVAP, ROBO4, TGM1, IGLJ2, APLNR, SLC28A3, PCDH19, IGHJ3, IGHV3-75, IGKV1-17, GFRA2, TMPRSS11A, CRCT1, IGKV2-28, MUC21, RP11-548K12.8, LCN2, RP1-37N7.6, CERS3,
RP11-231C18.3, SLC5A8, HNRNPA1P29, IGHV1-69, FUT3, SLC25A47P1, CYP4X1, FDPSP7, FLT4, RP11-466P24.5, KRT6B, TMPRSS11E, ABO, OVOL1, PER3, TFCP2L1, PLA2G4E, IGHV4-28, SERPINB13, SLIT3, KLK12, KRT78, IGKV1-33, DSG3, IGKV1-16,
IGHV3-35, GJA4, IGKC, CLEC14A, IGKV2-30, ACVRL1, DOC2B, IGLV1-36, NRXN2, PRSS22, IGLV10-54, DSC2, GJB4, CLCA4, SCGB3A1, RP11-34P13.16, CTNNBIP1, SLC10A6, SDR9C7, NDRG2, SFRP4, BPIFB2, TNFRSF14, PGR, ARHGEF19,
IGF2, ACAN, PGLYRP3, IGHV1-3, IGKV1D-8, MYH11, IGHV5-51, ADAMTS17, RGS6, IGLV7-46, RAB43, C2CD4B, IGHV3-64, IGSF21, KRT24, CACNA1C, NOS3, ZBTB7C, TMEM132C, PROM1, VWA1, RP11-428I12.1, IGDCC4, CLCA2, ST6GALNAC6,
ZNF750, IGKV1-27, RP11-747H7.1, CHFR, LRRC32, MUC5B, PRSS8, TAFA5, IGKV1-5, ADAMTS9, FREM1, STAB1, OR7E149P, IGHJ6, LGI4, ECSCR, LMCD1, AC018755.18, GASK1A, TRBV7-2, CARD11, MOGAT2, PRDX3P4, ELN, ACTG2,
KRT16, CLEC3B, LRRC4B, STARD5, APOD, IGKV2D-28, DIP2C-AS1, ABHD11, IGKV1-9, SPARCL1, LAMA2, TIE1, CNFN, ADGRF5, BUB1B-PAK6, IGHV3OR15-7, SUN2, DUOX1, IGKV1D-43, IDS, LGALS9, SERPINB3, P2RY1, IL36RN, PCGF3,
FAM30B, ITGA9, IGLV2-23, KCNIP1, CYP4B1, XYLT1, TRAV8-3, NEXMIF, CTD-2007N20.1, CILP, SPRR1B, MALL, IGHD, ZNF423, IGKV3-15, RIMBP2, IGHV3-22, TFF3, GPR15LG, PI16, AKR1E2, TRPV5, TRAJ7, GIMAP1-GIMAP5, IGHG2,
TTC22, IQSEC3, IGHV3-71, ALDH3B2, DAAM2, SH3BP1, IGKV1D-13, AC136616.2, IGKV1-6, IGKV3-11, DBH, REM1, HSPA7, SELENON, TGFB3, KAZN, SPRR2A, PADI3, PODN, TRPV2, IGKJ3, AF011889.5, SERPINB4, IGHV1-24, PRR13P1,
CCL14, SPON1, SLC5A1, NCK2, CYP4F12, BMP8A, PKHD1L1, KALRN, PRICKLE2, ADAMTS2, SEC16B, ADCY4, IGKV2-40, CD27, C11orf96, ITGAL, DNM1P51, ABHD16A, DES, ZNF275, TRIOBP, MYL9, IGKV6-21, TRBV11-1, CSPG4P11,
RP13-726E6.2, OR52U1P, IGLL5, DSG1, RP11-218C23.1, TP73, IGLV4-69, ETNK2, SEMA6A, AC007237.2, ADAMTS19, IGFBP7, CARINH, TREH, SAA1, IGHV3-72, ZNF710, RP11-478C6.2, ACTA2, NKD1, GRHL3, WSCD2, RGS5, TRAJ54, ZNF316,
CDR1, WDTC1, CALML3, SMURF1, TRAJ3, MYADM, SLC24A3, CD99P1, FAM228A, SMIM35, KRT4, CYP4F29P, FAM3D, SHISA6, RP11-144C15.1, SLC1A7, SBSN, CYP4F23P, TBC1D14, OR4N3P, AL365273.1, ADAD2, ARSD, RASA4CP, VENTXP7

Transcription factor: BHLHE22 (basic helix-loop-helix family member e22)
